# Syphilis, secondary

Organism: Homo sapiens
Source: DisGeNET, all sources
Class: Disease or Syndrome

Score below 0.1, mostly text-mined (7):
EXTL3, AHR, CD14, CCR5, CXCL8, SULT2A1, ZAP70

UMLS: C0149985
